Organism: Drosophila melanogaster
Source: FlyEnrichr library GO Biological Process GeneRIF Predicted zscore
Set type: genes predicted for the term from their co-expression with genes already linked to it

Genes (39):
AGO2, AlaRS, arm, BubR1, Cap-D2, cpb, Cpsf73, Cul4, Cyfip, Dark, Dis3, dos, emb, fs(1)Yb, gammaCOP, Gcn5, Ge-1, Hem, IntS14, Klp61F, Ku80, loco, Lrpprc2, mei-41, mst,
ncd, nesd, Nsun2, p115, pav, rasp, rod, scra, Sec6, Septin2, SMC1, Sym, Vang, vimar

Set: membrane addition at site of cytokinesis (GO:0007107)
